Organism: Rattus norvegicus
Source: miRDB v6.0
Method: targets predicted by MirTarget, scored from 50 to 100; a score above 80 is most likely real

Predicted targets, score 80 to 90 (35):
Atp1b4 Atp6v1d C9orf72 Camk1d Cartpt Cblb Ccne2 Chmp1b2 Ctsrl1 Fry Luc7l3 Man1a1 Mocs2 Ncor2 Notch1 Odc1 Pak1ip1 Pdap1 Pias1 Prpsap2 Ptf1a Ptn Pum2 Slc35f1 Terf2ip
Timm8a1 Tktl1 Tm9sf2 Tmx1 Ube2l3 Ube2l6 Usp32 Wdr41 Zdhhc9 Zfp9

Predicted targets, score 90 to 100 (21):
- Adgrl3 (adhesion G protein-coupled receptor L3)
- Apoo (apolipoprotein O)
- Bdnf (brain-derived neurotrophic factor)
- Cops2 (COP9 signalosome subunit 2)
- Elp4 (elongator acetyltransferase complex subunit 4)
- Gnal (G protein subunit alpha L)
- Ms4a1 (membrane spanning 4-domains A1)
- Nup98 (nucleoporin 98 and 96 precursor)
- Rnf168 (ring finger protein 168)
- Serpinb8 (serpin family B member 8)
- Slc26a9 (solute carrier family 26 member 9)
- Slc30a4 (solute carrier family 30 member 4)
- Slc9a1 (solute carrier family 9 member A1)
- Smap2 (small ArfGAP2)
- Timp3 (TIMP metallopeptidase inhibitor 3)
- Tmem178b (transmembrane protein 178B)
- Tmem45b (transmembrane protein 45b)
- Ube2z (ubiquitin-conjugating enzyme E2Z)
- Vapa (VAMP associated protein A)
- Ythdf1 (YTH N6-methyladenosine RNA binding protein F1)
- Zfp91 (zinc finger protein 91)

microRNA: rno-miR-3084a-3p
